Dementia of frontal lobe type
Homo sapiens, DisGeNET, all sources

UMLS: C0338455
Class: Disease or Syndrome

Score 0.1 to 0.3 (17):
- CSF1R (colony stimulating factor 1 receptor)
- MAPT (microtubule associated protein tau)
- PRKN (parkin RBR E3 ubiquitin protein ligase)
- PODXL (podocalyxin like)
- PSEN1 (presenilin 1)
- SNCA (synuclein alpha)
- TBP (TATA-box binding protein)
- TYROBP (transmembrane immune signaling adaptor TYROBP)
- UCHL1 (ubiquitin C-terminal hydrolase L1)
- DNAJC6 (DnaJ heat shock protein family (Hsp40) member C6)
- PARK7 (Parkinsonism associated deglycase)
- HTRA2 (HtrA serine peptidase 2)
- TREM2 (triggering receptor expressed on myeloid cells 2)
- VPS13C (vacuolar protein sorting 13 homolog C)
- PINK1 (PTEN induced kinase 1)
- LRRK2 (leucine rich repeat kinase 2)
- CHCHD10 (coiled-coil-helix-coiled-coil-helix domain containing 10)

Score below 0.1, mostly text-mined (3):
ABCD1, APOE, CYP27A1
